Organism: Mus musculus
Source: Mouse Genome Informatics, Mammalian Phenotype annotations of single-gene genotypes

Genes whose perturbation gives this phenotype (1):
- Stat1 (signal transducer and activator of transcription 1): Stat1<m4Btlr>/Stat1<m4Btlr>

Further genes annotated to more specific terms (66):
- Apbb1ip (amyloid beta precursor protein binding family B member 1 interacting protein)
- Arhgap45 (Rho GTPase activating protein 45)
- Atm (ataxia telangiectasia mutated)
- Bach2 (BTB and CNC homology, basic leucine zipper transcription factor 2)
- Btbd1 (BTB domain containing 1)
- Card11 (caspase recruitment domain family, member 11)
- Casp8 (caspase 8)
- Cd3e (CD3 antigen, epsilon polypeptide)
- Cd8b1 (CD8 subunit beta 1)
- Clock (clock circadian regulator)
- Cog6 (component of oligomeric golgi complex 6)
- Ctla4 (cytotoxic T-lymphocyte-associated protein 4)
- Dcaf12 (DDB1 and CUL4 associated factor 12)
- Dcaf15 (DDB1 and CUL4 associated factor 15)
- Dclre1c (DNA cross-link repair 1C)
- Diaph1 (diaphanous related formin 1)
- Dicer1 (dicer 1, ribonuclease type III)
- Dock2 (dedicator of cyto-kinesis 2)
- Dock8 (dedicator of cytokinesis 8)
- Dph6 (diphthamine biosynthesis 6)
- Duoxa2 (dual oxidase maturation factor 2)
- Fam221a (family with sequence similarity 221, member A)
- Fbxw16 (F-box and WD-40 domain protein 16)
- Ferry3 (FERRY endosomal RAB5 effector complex subunit 3)
- Gmds (GDP-mannose 4, 6-dehydratase)
- Grk6 (G protein-coupled receptor kinase 6)
- Ikzf1 (IKAROS family zinc finger 1)
- Il2rb (interleukin 2 receptor, beta chain)
- Inpp5d (inositol polyphosphate-5-phosphatase D)
- Itk (IL2 inducible T cell kinase)
- Jak3 (Janus kinase 3)
- Klhl6 (kelch-like 6)
- Klk10 (kallikrein related-peptidase 10)
- Krt1 (keratin 1)
- Lepr (leptin receptor)
- Lig4 (ligase IV, DNA, ATP-dependent)
- Lmbr1l (limb region 1 like)
- Nckap1l (NCK associated protein 1 like)
- Nfkb1 (nuclear factor of kappa light polypeptide gene enhancer in B cells 1, p105)
- Nfkb2 (nuclear factor of kappa light polypeptide gene enhancer in B cells 2, p49/p100)
- Nwd2 (NACHT and WD repeat domain containing 2)
- Plag1 (pleiomorphic adenoma gene 1)
- Plcg2 (phospholipase C, gamma 2)
- Pnp (purine-nucleoside phosphorylase)
- Ppp3cb (protein phosphatase 3, catalytic subunit, beta isoform)
- Prkdc (protein kinase, DNA activated, catalytic polypeptide)
- Ptpn6 (protein tyrosine phosphatase, non-receptor type 6)
- Ptprc (protein tyrosine phosphatase receptor type C)
- Rabgap1 (RAB GTPase activating protein 1)
- Rac2 (Rac family small GTPase 2)
- Rag1 (recombination activating 1)
- Rasgrp1 (RAS guanyl releasing protein 1)
- Rasgrp3 (RAS, guanyl releasing protein 3)
- Rorc (RAR-related orphan receptor gamma)
- Sik3 (SIK family kinase 3)
- Spata31f3 (spermatogenesis associated 31 subfamily F member 3)
- Stk4 (serine/threonine kinase 4)
- Tap2 (transporter 2, ATP-binding cassette, sub-family B (MDR/TAP))
- Themis (thymocyte selection associated)
- Tmem127 (transmembrane protein 127)
- Tnfrsf9 (tumor necrosis factor receptor superfamily, member 9)
- Trp53bp1 (transformation related protein 53 binding protein 1)
- Vav1 (vav guanine nucleotide exchange factor 1)
- Xrcc5 (X-ray repair complementing 5)
- Zap70 (zeta-chain (TCR) associated protein kinase)
- Zc3h8 (zinc finger CCCH type containing 8)

Phenotype: abnormal CD8-positive, naive alpha-beta T cell number
anomaly in the number of the naïve regulatory subset of T lymphocytes that are involved in MHC class I restricted interactions with a CD44-low CD62L+ phenotype
Identifier: MP:0013434
Parent terms: is a abnormal CD8-positive, alpha-beta T cell number
Child terms with annotated genes: decreased CD8-positive, naive alpha-beta T cell number (52); increased CD8-positive, naive alpha-beta T cell number (15)
